# CD40 ligand deficiency

Organism: Xenopus laevis
Source: Alliance of Genome Resources disease annotations
Evidence codes: IEA electronic annotation

A combined T cell and B cell immunodeficiency that is a X-linked immunodeficiency with hyperimmunoglobulin M (XHIM) affecting isotype switching and is caused by the absence of CD40 ligand which is normally expressed on activated CD4+ T cells. Individuals with this mutation are unable to switch from IgM to IgG, IgA and IgE.

Associated genes (2):
- cd40lg.L (CD40 ligand (TNF superfamily, member 5, hyper-IgM syndrome) L homeolog): implicated via orthology, IEA based on CD40LG (Hsa)
- cd40lg.S (CD40 ligand (TNF superfamily, member 5, hyper-IgM syndrome) S homeolog): implicated via orthology, IEA based on CD40LG (Hsa)

Further genes annotated to more specific terms (1):
ikbkg.L

Identifier: DOID:0060022
Synonyms: HIGM1; HIGM1 syndrome; HIGM1 syndromes; HIGMX-1; hyper-IgM immunodeficiency syndrome, type 1; Hyper IgM Syndrome 1
Parent terms: is a X-linked recessive disease; is a hyperimmunoglobulin syndrome; is a combined T cell and B cell immunodeficiency
Child terms with annotated genes: ectodermal dysplasia and immunodeficiency 1 (1)
